Transcription factor: TLX3 (T cell leukemia homeobox 3)
Species: Homo sapiens
Database: ChEA3 tissue library, osteoblast
Content: genes co-expressed with the factor in samples of this tissue

Co-expressed genes (300):
AC144838.2, OR4K3, OR5D3, RP11-261B23.2, RP11-361M10.4, TRIM53BP, IGLV11-55, RYR1, MPPED1, CECR2, GAGE2E, DMP1, KCNC1, OTX2, FEV, IGLL1, FRMPD1, TRIM58, MAGEA2, KLHL40, GATA4, GAGE2A, ACTN2, RP11-96L14.8, CNGA2,
IGKV4-1, RP11-167P22.5, RP11-234B24.5, RP11-98L5.4, SLC25A1P3, SORL1, SLC6A16, DUX4L13, GH2, IGHVII-65-1, UNC45B, PLAC8, GOT1L1, OR10G3, AMBN, PDX1, MROH4P, FCER1A, SLITRK5, TIE1, SAGE1, KLK6, SLC32A1, UGT2B4, SPAG6,
RBFOX1, CCDC150, NRAP, MYO18B, ABCC8, ANTXRLP1, GPR50, KCNQ2, WNK2, DUSP13B, MAGEC1, NOS2, PRF1, NOP56P2, BARHL2, LMOD2, FXYD6-FXYD2, UGT8, TNFRSF13C, SLC35F1, KCNK5, CHRNA4, MTCYBP15, HAPLN2, MYBPC1,
MYO3A, RNF157, NPBWR1, SPEM1, DPYSL5, DHRS2, ADGRA1, PIF1, BMP7, PRAME, MAGEA1, SMYD1, PDCD1, MYH7, SEMA6B, CHRNB1, FREM2, LHX6, HOXB7, BPIFA1, ADGRG5, SFTA3, AC006022.4, AF238380.8, FAM166AP1,
FGF4, FIGLA, IL6RP1, MS4A13, OR7E83P, RP11-230C9.1, RP5-1100H13.3, RP5-831C21.1, SPIC, TRIM49D1, YY1P1, XAGE1A, SCN5A, RP11-320N7.1, AVPR2, ERBB3, CHRND, TNNT2, MYMK, LHX1, TNNI1, OVOS2P, CRHR1, GABRA3, NPY5R,
CACNA1S, GATM, C6orf15, TUBBP5, GPR179, ARL14EPL, CDX2, PAX7, CCL14, OR10R3P, UTS2R, NKX2-1, IGLL5, RP11-296L22.7, CIR1P2, RASGRF1, MYF5, DBF4B, GATA5, ELMOD1, CDH15, EXOC3L4, FLT4, SFRP5, FGFR4,
BEND4, ADD2, CAPN6, HMX1, PGCKA1, RP1-302G2.5, TBC1D3P7, NUCLEOLIN, TAC3, GGA2, UTF1, MSH5, VGLL2, MAGEB6, LIN28B, KCNH2, CAMKV, MYOD1, MYL2, HOXB5, WSCD1, IRS4, ESRRB, NASP, AHCYP3,
SHD, WT1, CYP4F32P, MAGEB2, GAGE12C, GAGE12D, LA16C-349E11.1, RP11-408E5.4, RPL7P3, UNCX, AC006548.26, AC073464.11, AP000362.1, CASP1P1, CH17-60O17.1, CH17-60O17.4, CTD-2272G21.1, CTD-2526L21.2, CTD-2587H24.4, CTD-2651B20.2, DUX4L10, DUX4L11, DUX4L14, DUX4L15, ENSAP3,
FAM8A3P, FGFR1OP2P1, GKN3P, HBZ, HMGB1P29, IGHV3-42, IGHV3-79, IGLV3-29, IGLV7-46, KRTAP8-2P, MGAT2P1, MRPL50P1, MTCO2P4, MYCLP2, NCOR1P3, OR8S21P, PPP1R26P3, PPP1R2P5, RP1-66C13.4, RP11-1149M3.2, RP11-130N24.2, RP11-16F15.4, RP11-179A10.3, RP11-197B12.1, RP11-294C11.11,
RP11-294C11.3, RP11-300I6.5, RP11-366M4.14, RP11-432M8.19, RP11-544M22.3, RP11-636N17.1, RP11-983G14.2, RP4-607J2.1, RPP40P2, SSR1P2, TRBV12-2, TRIM43CP, TRIM51BP, UGT1A5, USP17L12, USP17L21, VDAC1P12, VN1R91P, RP6-24A23.6, MEPE, L1CAM, SBK2, MAGEB1, TESMIN, F13A1,
ANKRD18A, PPP2R2B, BSN, ELAVL2, NCAPGP2, RAPSN, ACTC1, MYL1, LBX1, POU4F1, MYOG, PRRT4, SP9, BECN2, HOXB6, PHB1P4, RP11-203F10.1, RP11-497J7.4, CCL24, ALPK3, MSTN, CD34, TPH1, HOXB8, ASB5,
PAGE2, WNT3A, CHRNA1, SLC29A4, RP11-723C11.2, SMC1A, CT45A5, MYL11, EN2, SOX21, SOX8, RCSD1, OR2W3, MNX1, NGFR, KCNJ11, EPHA7, FNDC5, HOXB3, PPP1R1A, NKX2-4, ACTA1, ST8SIA5, DUSP9, TENM1
